GO term: cellular detoxification of copper ion
Species: Sus scrofa
Database: Gene Ontology annotations
Description: Any process that reduces or removes the toxicity of copper ions in a cell. These include transport of copper cations away from sensitive areas and to compartments or complexes whose purpose is sequestration.
Identifier: GO:1990880
Parent terms: is a detoxification of copper ion; is a cellular detoxification of metal ion; part of cellular response to copper ion
Aspect: biological process
Evidence codes: IEA electronic annotation

Genes annotated directly (1):
- ATP7B (ATPase copper transporting beta): involved in, IEA
